Organism: Danio rerio
Source: FishEnrichr library WikiPathways 2018
Set type: genes taking part in a curated pathway

Genes (27):
- pygb (phosphorylase, glycogen; brain)
- gys2 (glycogen synthase 2)
- phka1a (phosphorylase kinase, alpha 1a (muscle))
- ppp2r5b (protein phosphatase 2, regulatory subunit B', beta)
- phka2 (phosphorylase kinase, alpha 2 (liver))
- ppp2r5cb (protein phosphatase 2, regulatory subunit B', gamma b)
- ptpa (protein phosphatase 2 phosphatase activator)
- ppp2r2ca (protein phosphatase 2, regulatory subunit B, gamma a)
- ppp2r1ba (protein phosphatase 2, regulatory subunit A, beta a)
- ppp2r5eb (protein phosphatase 2, regulatory subunit B', epsilon isoform b)
- ppp2cab (protein phosphatase 2 catalytic subunit alpha b)
- ppp2cb (protein phosphatase 2, catalytic subunit, beta isozyme)
- phkg2 (phosphorylase kinase, gamma 2 (testis))
- phkb (phosphorylase kinase, beta)
- ppp2r2ab (protein phosphatase 2, regulatory subunit B, alpha b)
- ppp2r1bb (protein phosphatase 2, regulatory subunit A, beta b)
- ppp2r3b (protein phosphatase 2, regulatory subunit B'', beta)
- ppp2r2ba (protein phosphatase 2, regulatory subunit B, beta a)
- gsk3ab (glycogen synthase kinase 3 alpha b)
- ppp2r5d (protein phosphatase 2, regulatory subunit B', delta)
- pgm1 (phosphoglucomutase 1)
- agla (amylo-alpha-1,6-glucosidase and 4-alpha-glucanotransferase a)
- ppp2r3a (protein phosphatase 2, regulatory subunit B'', alpha)
- pygma (phosphorylase, glycogen, muscle A)
- ppp2r5a (protein phosphatase 2, regulatory subunit B', alpha isoform)
- gsk3ba (glycogen synthase kinase 3 beta, genome duplicate a)
- gbe1b (1,4-alpha-glucan branching enzyme 1b)

Set: Glycogen Metabolism WP1388
